N-acetylglucosaminylphosphatidylinositol deacetylase activity
Sus scrofa, Gene Ontology annotations

Catalysis of the reaction: N-acetyl-D-glucosaminylphosphatidylinositol + H2O = D-glucosaminylphosphatidylinositol + acetate. This reaction is the second step of the biosynthesis of glycosylphosphatidylinositol (GPI), used to anchor various eukaryotic proteins to the cell-surface membrane.

Identifier: GO:0000225
Parent terms: is a hydrolase activity, acting on carbon-nitrogen (but not peptide) bonds, in linear amides; is a deacetylase activity
Aspect: molecular function
Evidence codes: IEA electronic annotation

Genes annotated directly (1):
- PIGL (phosphatidylinositol glycan anchor biosynthesis class L): enables, IEA
